Organism: Bos taurus
Source: Gene Ontology annotations
Aspect: biological process
Evidence codes: IBA biological aspect of ancestor; IEA electronic annotation

Genes annotated directly (1):
- PRORSD1 (prdX-deacylase domain-containing protein 1): involved in, IBA

Genes annotated directly: involved in, IEA (11):
- AARS1 (alanyl-tRNA synthetase 1)
- AARSD1 (alanyl-tRNA synthetase domain containing 1)
- DTD1 (D-aminoacyl-tRNA deacylase 1)
- DTD2 (D-aminoacyl-tRNA deacylase 2)
- E1BF78
- IARS1 (isoleucyl-tRNA synthetase 1)
- IARS2 (isoleucyl-tRNA synthetase 2, mitochondrial)
- LARS1 (leucyl-tRNA synthetase 1)
- LARS2 (leucyl-tRNA synthetase 2, mitochondrial)
- VARS1 (valyl-tRNA synthetase 1)
- VARS2 (valyl-tRNA synthetase 2, mitochondrial)

GO term: aminoacyl-tRNA metabolism involved in translational fidelity
Any process which detects an amino-acid acetylated tRNA is charged with the correct amino acid, or removes incorrect amino acids from a charged tRNA. This process can be performed by tRNA synthases, or by subsequent reactions after tRNA aminoacylation.
Identifier: GO:0106074
Parent terms: is a tRNA metabolic process; is a regulation of translational fidelity
